Organism: Homo sapiens
Source: miEAA, miRTarBase mature

microRNAs (1):
- hsa-miR-484

microRNA set: PDLIM2
